Gene set: PMC6308911-mmc1.xlsx-ENCODE IR IGH NGH-Unnamed 47 INSR
Species: Homo sapiens
Database: Enrichr library Rummagene kinases
Study: PMC6308911
Set type: gene sets mined from supplementary tables of open-access papers
Resource: https://rummagene.com/

Genes (13):
BCL2L1, CRYAB, GLYCTK, GPC1, GPM6B, GPRC5C, IGF2BP3, PCDH9, PLXDC2, RAMP1, RBMS3, SLCO4C1, TLR3
